GO term: positive regulation of renin secretion into blood stream
Species: Rattus norvegicus
Database: Gene Ontology annotations
Description: Any process that activates or increases the frequency, rate or extent of renin secretion into blood stream.
Identifier: GO:1900135
Synonyms: positive regulation of renin release into blood stream; up regulation of renin release into blood stream; up regulation of renin secretion into blood stream; up-regulation of renin release into blood stream; up-regulation of renin secretion into blood stream; upregulation of renin release into blood stream
Parent terms: is a positive regulation of protein secretion; is a regulation of renin secretion into blood stream
Regulates: positively regulates renin secretion into blood stream
Aspect: biological process
Evidence codes: IEA electronic annotation; ISO sequence orthology; ISS sequence or structural similarity

Genes annotated directly (2):
- Olr59 (olfactory receptor 59): involved in, ISS; ISO
- F2rl1 (F2R like trypsin receptor 1): involved in, ISS; IEA; ISO
